Organism: Xenopus tropicalis
Source: Alliance of Genome Resources disease annotations
Evidence codes: IEA electronic annotation

Associated genes (1):
- mpl (MPL proto-oncogene, thrombopoietin receptor): implicated via orthology, IEA based on MPL (Hsa)

Disease: congenital amegakaryocytic thrombocytopenia 1
A congenital amegakaryocytic thrombocytopenia that is characterized by onset of thrombocytopenia and megakaryocytopenia in infancy or early childhood that has material basis in autosomal homozygous or compound heterozygous mutation in the myeloproliferative leukemia virus oncogene on chromosome 1p34.
Identifier: DOID:0061005
Synonyms: CAMT1
Parent terms: is a congenital amegakaryocytic thrombocytopenia
